Organism: Homo sapiens
Source: Enrichr library Tabula Sapiens
Set type: marker genes of a cell type
Resource: https://tabula-sapiens-portal.ds.czbiohub.org/

Genes (100):
AREG B2M C1QA C1QB C1QC C5AR1 CD163 CD74 CST3 CTSB CXCL8 CYBA EEF1A1 EIF1 EREG FAU FOS FTH1 FTL G0S2 GPR183 HLA-A HLA-B HLA-DPA1 HLA-DRA
HSP90AA1 JUND KLF6 MT-ATP6 MT-CO1 MT-CO2 MT-CO3 MT-CYB MT-ND1 MT-ND2 MT-ND3 MT-ND4 MT-ND5 MT2A PTMA RPL11 RPL12 RPL13A RPL15 RPL18 RPL18A RPL19 RPL21 RPL26 RPL27A
RPL28 RPL29 RPL3 RPL30 RPL32 RPL34 RPL35A RPL36 RPL37 RPL37A RPL38 RPL39 RPL41 RPL6 RPL7A RPL8 RPL9 RPLP1 RPLP2 RPS11 RPS13 RPS14 RPS15 RPS15A RPS16
RPS18 RPS19 RPS2 RPS20 RPS21 RPS23 RPS24 RPS27 RPS27A RPS28 RPS29 RPS3 RPS3A RPS4X RPS6 RPS8 RPS9 SELENOP SOD2 SRGN THBS1 TMSB10 TMSB4X TPT1 VIM

Set: Small Intestine-neutrophil
